Organism: Homo sapiens
Source: Harmonizome dataset COSMIC Cell Line Gene CNV Profiles
Set type: cell line
Association: gene-cell line associations by copy number variation of gene across cell lines
Measurement: copy number variation by microarray

High copy number (401):
LUC7L2 MIR183 AKR1D1 ADCK2 HTR5A NDUFB2-AS1 RAB19 CPA1 KLRG2 SSMEM1 MIR182 MKRN1 NRF1 FLJ40288 ZC3HC1 FMC1-LUC7L2 MIR4468 DENND2A KLHDC10 CPA2 CPA4 CPA5 HIPK2 SNORD46 UBE2H
SVOPL RNA5SP244 MIR96 TRIM24 LOC100130880 LOC100129148 NDUFB2 IFT56 CLEC2L UBN2 ZC3HAV1 ZC3HAV1L TBXAS1 SLC37A3 FMC1 PARP12 TMEM209 CEP41 MEST MESTIT1 GCC1 ZNF649 ZNF613 FSCN3 ZNF614
PAX4 ESS2 COPG2 TSGA13 TSSK2 DGCR11 PLXNA4 MIR335 ZNF800 GSC2 ZNF615 SND1 ZNF841 ZNF432 ZNF350 SND1-IT1 SLC25A1 ARF5 PODXL ZNF577 FPR3 TMEM140 MRPS33 SOFU1 CLEC5A
MKLN1 STRA8 WDR91 MIR29B1 AKR1B10 KEL ZYX TRPV6 TRPV5 PRSS37 GSTK1 SLC35B4 PRSS58 MGAM C22orf39 AGBL3 CALD1 CDC45 BRAF TAS2R60 TAS2R40 UFD1 OR6V1 DENND11 HIRA
WEE2-AS1 CYREN CLCN1 MRPL40 LOC653739 EPHB6 TAS2R41 SLC13A4 MIR592 OR9A4 TMEM178B PARP8 CNOT4 AGK BPGM TAS2R38 WEE2 MOXD2P CLDN5 FAM180A KLF14 LOC93432 CASP2 MIR29A STMP1
TAS2R4 SSBP1 TAS2R3 NUP205 EPHA1 OR9A2 TAS2R5 OR6W1P FAM131B TMEM139 AKR1B1 LMOD2 LUZP6 MIR490 ASB15 IQUB CHRM2 TMEM229A NDUFA5 CHCHD3 LOC154872 HYAL6P HYAL4 LOC349160 SPAM1
TAS2R16 WASL POT1 SLC13A1 CADPS2 GPR37 FEZF1-AS1 RNF133 PTPRZ1 EPHA1-AS1 FEZF1 RNF148 CTAGE15 WNT16 FAM3C LINC00895 RTL10 PPP1R3A SEPT5-GP1BB GNB1L TBX1 TSPAN12 EIF3IP1 RTN4R TXNRD2
LINC00896 COMT GPR85 CPED1 MIR4761 TMEM168 MIR3666 ARVCF MIR185 MIR1286 SAMTOR LOC284865 LOC388849 LSMEM1 ING3 TANGO2 ZNF277 PI4KAP1 TRMT2A MIR3618 FOXP2 RANBP1 MIR1306 USP41P RIMBP3
ZDHHC8 IFRD1 MDFIC DGCR8 DGCR6L TMEM191B POM121L8P HIC2 KCND2 RIMBP3C POM121L7P ZNF74 GGT2P SCARF2 BCRP2 MED15 KLHL22 PI4KA NAA38 SNAP29 SLC7A4 TMEM191A P2RX6P SERPIND1 ANKRD7
POM121L4P AIFM3 THAP7 TES TFEC P2RX6 CRKL THAP7-AS1 LRRC74BNL LZTR1 CFTR ST7-OT3 WNT2 ASZ1 CTTNBP2 CAV2 ST7-AS2 CAV1 ST7 ST7-OT4 ST7-AS1 MET CAPZA2 SNORA25 PRODH
RHEB MIR153-2 PRKAG2 UBE3C IGKV1-12 EN2 HSFY1P1 DNAJB6 RBM33 PAXIP1 WDR86 WDR86-AS1 GAB4 PTPRN2 NUB1 PRKAG2-AS1 INSIG1 MIR3907 CNPY1 CRYGN ZNF775 ZNF777 NOM1 GIMAP1-GIMAP5 LINC00244
LOC728743 ZNF746 LOC285889 ZNF282 LOC155060 ZNF425 CREB3L2 LOC100506585 CECR7 RNF32 RNF32-DT LRRC61 GIMAP8 LMBR1 SHH MNX1 ZNF786 SSPOP REPIN1 ACTR3C GIMAP5 GIMAP6 GIMAP7 ZNF212 GIMAP1
ZBED10P GIMAP4 GIMAP2 ZNF398 ZNF783 TMEM176A DGCR6 PDIA4 KRABD3 TMEM213 ATP6V0A4 TMEM176B RARRES2 RNU6-34P ZNF467 KIAA1549 PRSS1 CCT8L2 TPTEP1 ANKRD62P1-PARP4P3 ABCB8 CHPF2 CDK5 TMUB1 GBX1
SLC4A2 ASB10 KCNH2 ASIC3 MIR671 GALNT11 NOS3 SMARCD3 GALNTL5 ATG9B ABCF2 FASTK XKR3 AGAP3 MTRNR2L6 ACTR3B C7orf33 PTN ZNF862 DGCR5 ATP6V0E2-AS1 ATP6V0E2 DGKI DGCR2 EZH2
CLTCL1 MIR548T CUL1 XRCC2 KMT2C DPP6 CDR3 TRB FABP5P3 EXOC4 PIP TRBV7-8 AKR1B15 TAS2R39 MIR548F3 LRGUK ARHGEF35 OR6B1 NOBOX TPK1 OR2A5 OR2A2 GRM8 OR2F1 OR2A25
OR2A12 OR2F2 OR2A14 RNU6-57P OR2A9P CTAGE4 OR2A1 ARHGEF34P OR2A7 ARHGEF5 MIR548F4 LOC154761 AASS TCAF2 CNTNAP2 CTAGE6 LRRN3 MIR548AQ SNORD81 TCAF1 MIR548I4 MIR548AR IMMP2L DOCK4 BCR
SNORD112

Low copy number (4):
MIR585, SLIT3, PTEN, CNTNAP3B

Gene list: A101D
